# Tadalafil

Organism: Homo sapiens
Source: DSigDB
Evidence: approved drug, PubChem bioassay activity

Targets (8):
- PDE11A (phosphodiesterase 11A): IC50 0.05 uM; IC50 0.29 uM; IC50 0.3 uM
- PDE5A (phosphodiesterase 5A): IC50 0.0012 uM; IC50 0.0013 uM; IC50 0.003 uM; IC50 0.004 uM
- PDE6A (phosphodiesterase 6A): IC50 0.98 uM; IC50 2.0 uM
- PDE6B (phosphodiesterase 6B): IC50 0.98 uM; IC50 2.0 uM
- PDE6C (phosphodiesterase 6C): IC50 0.98 uM; IC50 2.0 uM
- PDE6D (phosphodiesterase 6D): IC50 0.98 uM; IC50 2.0 uM
- PDE6G (phosphodiesterase 6G): IC50 0.98 uM; IC50 2.0 uM
- PDE6H (phosphodiesterase 6H): IC50 0.98 uM; IC50 2.0 uM
